# pyrimidine nucleobase biosynthetic process

Organism: Sus scrofa
Source: Gene Ontology annotations
Aspect: biological process
Evidence codes: IBA biological aspect of ancestor

The chemical reactions and pathways resulting in the formation of pyrimidine nucleobases, 1,3-diazine, organic nitrogenous bases.

Genes annotated directly (3):
- CTPS1 (CTP synthase 1): involved in, IBA
- CTPS2 (CTP synthase 2): involved in, IBA
- UMPS (uridine monophosphate synthetase): involved in, IBA

Further genes annotated to more specific terms (6):
CPS1, TYMS, DHODH, CMPK1, MTOR, CAD

Identifier: GO:0019856
Synonyms: pyrimidine base anabolism; pyrimidine base biosynthesis; pyrimidine base biosynthetic process; pyrimidine base formation; pyrimidine base synthesis
Parent terms: is a pyrimidine nucleobase metabolic process; is a nucleobase biosynthetic process; is a pyrimidine-containing compound biosynthetic process
Child terms with annotated genes: 'de novo' pyrimidine nucleobase biosynthetic process (7)
